Organism: Homo sapiens
Source: ChEA3 tissue library, lymphatic
Content: genes co-expressed with the factor in samples of this tissue

Co-expressed genes (300):
DYNLL1P1, RP3-481A17.1, AP000361.2, REXO1L6P, RP11-321E2.7, AL356806.3, SOX1, FAM166AP2, ATOH1, AC136352.2, VN1R69P, RP11-272P10.3, YPEL5P3, AC004022.8, LUZP4, CUL4AP1, UNCX, AKIRIN1P1, UBE2V1P11, RP1-203P18.1, RP11-447H19.2, RP11-551G24.3, RAC1P4, C2orf69P3, MTND1P35,
CTC-575C13.4, SOD2P1, GRXCR1, XPOTP1, AL357140.1, RP11-321E2.8, CRIPTOP2, SAGE2P, RP11-321E2.9, NEUROD4, MTND5P8, AK4P6, RP11-311D14.1, ZNF859P, RP11-552O4.2, OR4C13, CCER2, C18orf63, SHC1P1, RP11-713C19.2, KCTD9P3, SALL3, OSBPL9P2, OR4D9, AC104131.1,
SGO1P1, ADAM24P, RP11-568G20.2, PAICSP4, AC092568.1, HMGB1P46, RP1-136J15.5, RPL18AP15, CEACAMP11, MTCO1P21, RP5-837M10.1, RPS3AP39, KCND2, USH2A, POU4F2, OR7C1, VTI1BP4, GAPDHP24, CBLL2, AC009948.7, FAM90A17, RP11-560B16.5, ZNF479, CICP9, RP11-25J3.2,
RP11-249L21.4, KCNJ18, ZNF536, PTTG3P, RAX, CDK5R2, SEZ6L, EZH2P1, RP11-234A1.1, CLK2P1, BARHL1, RP11-65E22.2, SHISAL2B, HNRNPH1P3, TFAP2B, MTND3P22, RP6-159A1.2, POU1F1, SKA2P1, CELF3, RP11-666O2.4, RP11-656G20.1, SLC31A1P1, KRT18P20, SNRPD2P1,
AC016734.2, BCRP7, PCDHB18P, SPMAP2, DNAJB3P, THAP12P1, KCNMB3P1, PSAPL1, YWHAEP5, ACTL6B, RP4-792G4.3, ZMAT4, ELOA3BP, CTC-441N14.4, BRAFP1, RP11-211A18.2, RP11-301G23.1, DUX4L32, TMEM25, RBFOX1, RP11-697H10.1, SPATA46, RP11-20I20.1, NACA2, SLITRK1,
MTCO3P43, ADAM11, LRTM2, RP4-614C10.1, SINHCAFP2, PRDX1P1, PCDH8, RP13-492C18.2, MSI1, RP1-4G17.5, RP13-638C3.6, ESRRG, TPI1P1, HEPACAM2, AC005477.1, ASIC4, CHCHD2P6, PKIB, PANX3, FDPSP2, RP11-160C18.2, POLR3DP1, TCP10L3, HNRNPCP6, ISL1,
CEACAMP10, EIF4BP2, HMGB1P11, RPS3AP34, SSX9P, RP1-99E18.2, ZIM2, TTLL8, KLHL10, SEMA3E, CD164L2, AQP10, USH1G, BCO1, RP1-179P9.3, ELAVL3, PSG6, INSM1, RP11-475E11.9, PCNPP5, CHST9, PCLO, SYT8, SLC13A1, PBOV1,
KRT36, BEST2, CYCSP48, SLC47A2, SLC8A2, RCOR2, YWHAZP4, TMEM253, RPL7P11, RPS2P48, CNPY1, RP11-101E3.5, IGFBPL1, LDHAL6FP, FCN2, AHCYP4, CYP2D8P, RP11-240E2.2, LMOD2, HMGN2P3, AC021106.1, TAC3, SPHAR, CRHR2, YBX1P1,
RP11-79L9.2, NPM1P35, RP11-404F10.6, PHB1P5, ATRNL1, MTATP6P26, ZNF676, RP11-529F4.1, ELAVL4, STK32A, NANOGP1, MC2R, CFAP61, RGS8, DBF4P1, YWHAZP2, DPY19L2P1, NRXN1, FEM1A, MSH4, NOTUM, RP11-886H22.1, SHC3, ATP2B3, DPP10,
CHEK2P2, POU5F1P4, ATF4P3, GRM8, PTPRQ, NHLH1, SPDYE7P, PSG9, RP11-488L18.1, CNTNAP5, ALLC, KCNQ2, SRRM3, RP11-369K16.1, C12orf56, RRM2P3, AC104057.1, SERINC4, PSG1, CCDC187, DPPA4, ZPR1P1, KLF2P4, DLX4, ADGRA1,
KCNH6, TMEM215, PCDHB12, POU3F2, AC234582.1, TMEM240, ACAN, PDIA2, SPATA2P1, TTL, RP11-360O19.5, TUBB8, AC145141.1, REPS1, HTR1F, HNRNPA1P15, ACRV1, MYO15A, RPH3A, VWC2, CAVIN4, NUFIP1P1, CCNL1, RP11-110J1.2, KCNH7,
SSXP10, SMIM18, RP11-522B15.6, TUBAP2, CPNE6, UNC79, RP11-20I23.1, AC000095.9, DACH1, ASB11, TRIM45, SPTBN4, TEKT2, COL22A1, MYT1L, SCML2, HINT3, PCSK2, MTCO1P22, KCNB2, ADCYAP1, CLEC18C, H4C12, AQP4, CELSR2

Transcription factor: IRX2 (iroquois homeobox 2)
